# morphogenesis of larval imaginal disc epithelium

Organism: Drosophila melanogaster
Source: Gene Ontology annotations
Aspect: biological process
Evidence codes: IMP mutant phenotype; TAS traceable author statement

The process in which the anatomical structures of a larval imaginal disc epithelium are generated and organized.

Genes annotated directly (4):
- Dad (Daughters against dpp): involved in, IMP PMID:16236766
- dlg1 (discs large 1): involved in, TAS PMID:10884224
- hh (hedgehog): involved in, IMP PMID:16236766
- scrib (scribble): involved in, IMP PMID:10884224

Further genes annotated to more specific terms (3):
ft, sds22, Moe

Identifier: GO:0016335
Parent terms: is a morphogenesis of an epithelium; is a post-embryonic animal morphogenesis; part of instar larval development; part of imaginal disc morphogenesis
Child terms with annotated genes: establishment or maintenance of polarity of larval imaginal disc epithelium (5)
